MIER3
Homo sapiens, miEAA, miRTarBase mature

microRNAs (86):
- hsa-miR-6810-3p
- hsa-miR-3915
- hsa-miR-374b-5p
- hsa-miR-616-3p
- hsa-miR-4287
- hsa-miR-6788-5p
- hsa-miR-548as-3p
- hsa-miR-548ap-3p
- hsa-miR-30c-2-3p
- hsa-miR-30c-1-3p
- hsa-miR-27a-3p
- hsa-miR-3658
- hsa-miR-6832-3p
- hsa-miR-590-3p
- hsa-miR-32-5p
- hsa-miR-548t-3p
- hsa-miR-5692b
- hsa-miR-568
- hsa-miR-204-5p
- hsa-miR-30e-5p
- hsa-miR-3140-3p
- hsa-miR-4725-3p
- hsa-miR-3149
- hsa-miR-5681b
- hsa-miR-3928-3p
- hsa-miR-30b-5p
- hsa-miR-27b-3p
- hsa-miR-887-5p
- hsa-miR-5692c
- hsa-miR-6801-3p
- hsa-miR-621
- hsa-miR-6509-3p
- hsa-miR-4317
- hsa-miR-1273h-5p
- hsa-miR-6780a-5p
- hsa-miR-7515
- hsa-miR-548at-3p
- hsa-miR-202-3p
- hsa-miR-6077
- hsa-miR-4481
- hsa-miR-3689a-3p
- hsa-miR-6516-5p
- hsa-miR-5585-5p
- hsa-miR-6507-5p
- hsa-miR-6779-5p
- hsa-miR-7848-3p
- hsa-miR-6731-5p
- hsa-miR-186-5p
- hsa-miR-4705
- hsa-miR-4685-3p
- hsa-miR-331-3p
- hsa-miR-30d-5p
- hsa-miR-513a-5p
- hsa-miR-3689b-3p
- hsa-miR-374a-5p
- hsa-miR-4477a
- hsa-miR-6878-5p
- hsa-miR-30a-5p
- hsa-miR-491-5p
- hsa-miR-5195-5p
- hsa-miR-548ax
- hsa-miR-3154
- hsa-miR-4271
- hsa-miR-548ay-3p
- hsa-miR-128-3p
- hsa-miR-30b-3p
- hsa-miR-615-3p
- hsa-miR-4745-5p
- hsa-miR-638
- hsa-miR-181a-2-3p
- hsa-miR-455-3p
- hsa-miR-6780b-5p
- hsa-miR-30c-5p
- hsa-miR-4436b-5p
- hsa-miR-548aa
- hsa-miR-8085
- hsa-miR-2110
- hsa-miR-548ao-5p
- hsa-miR-369-3p
- hsa-miR-6088
- hsa-miR-143-3p
- hsa-miR-3689c
- hsa-miR-4770
- hsa-miR-33a-5p
- hsa-miR-1296-3p
- hsa-miR-211-5p
